Set: PMC9842507-41417 2022 522 MOESM14 ESM.xlsx-Up Gene Meta-Supplement Table 6 Significant Genes In GM Parental Cells And Two Sublines
Species: Homo sapiens
Database: Enrichr library Rummagene signatures
Study: PMC9842507
Set type: gene sets mined from supplementary tables of open-access papers
Resource: https://rummagene.com/

Labelled up (254):
MCC, ELFN2, LCP2, SRRM3, LRRN3, KRT15, DACT3, SLC18A2, SIGLEC5, VEPH1, P3H3, B4GALNT4, LOXL2, STX1B, CD79B, CCDC116, NXPH4, DNAJB5, INSIG1, BTN2A3P, CFH, H2BC5, SEMA4A, USH1G, RAB3B,
IL1B, LIF, SPARC, PTPRD, NRP1, RASSF4, SLC4A7, SCN4A, ASIC1, GRIK5, KIF21B, HOMER3, SLC45A3, PRG2, VDR, IL1A, MAFF, PTP4A3, LGALS12, MAGED1, CACNB1, SLC9A5, SLCO4C1, PDLIM2, ADAMTS19,
GPR132, SIRPG, COL6A5, MYO1G, GGT5, NTS, CHAC1, OLIG2, GIPC3, UNC5B, CASTOR1, HMGCS1, S100A16, PDE2A, ENO2, LAT, TNFRSF8, SOCS1, PORCN, RSKR, PLEKHN1, TMSB4X, CD22, ARG2, MT2A,
CFHR1, LPAR2, CACNA1I, TRERF1, SERTM2, RAB33A, ADAMTS4, VEGFA, TGM5, RIN1, BEGAIN, TMPRSS13, RHOB, CNIH2, AIF1, BTN2A2, ETV4, GNA14, FASN, DENND3, ME1, BTN2A1, ARHGAP15, YES1, CCR4,
TMEM269, PLA2G3, IL17RE, BHLHE40, INHBE, ARHGEF40, CYP2J2, PRUNE2, FOXB1, CORO2A, SHANK1, SLC6A6, PLCH1, NES, SEMA3F, CD68, SPRED1, EFEMP2, HSD17B14, CD300A, CCDC136, F12, ADM2, LPAR1, LRRC4B,
TSPAN15, BCL2L1, AEBP1, ULBP1, ARHGAP30, ADCYAP1, NKG7, RFLNB, ARHGAP20, CCDC9B, RHEBL1, FGF2, ARHGEF25, ZC3H12C, MLLT11, GLIS2, PSD2, GATA2, WNT11, TTC7B, DDIT4, HCN1, VLDLR, GPC2, ADAP1,
GPR3, GRAP2, LGALSL, DUSP6, LAT2, AFP, ARAP3, GJB2, PIK3R5, PTGIR, GJA1, MT1X, NPPC, SH3PXD2B, RAB44, PKM, TOX2, CORO6, KCNE3, SIGLEC6, SDC1, SPRY4, MPZ, GIPR, CBS,
PHGDH, MSMO1, FOXA3, LIMCH1, SIGLEC14, APBB1, ANGPTL2, SH2D5, MAP4K1, ADGRG3, OSM, FCGR2A, SLC38A1, FCGR2C, TAFA2, UBASH3B, NKD1, SLC15A3, FRMD3, ETV5, ADAM11, RUNX2, GPR162, SYT17, AAK1,
FCGR2B, ST3GAL4, CIB3, PALM2AKAP2, TSC22D3, IL10RA, ULBP2, SH3BP1, TMEM154, ANKRD55, SIRPB1, DUSP4, DENND1C, CD69, GBP5, NDRG2, CD3D, SCD, PDP2, PLA2G6, ULBP3, GRIN2C, FOXA2, PRF1, RTN4RL2,
GJA5, MTMR11, SEC24D, TMEM108, HCK, CFHR2, SH2D2A, EMX2, CD33, FLVCR2, ITGA5, SYT3, ITGAX, AHR, ZBTB7C, ETV1, CA5B, LRP8, RAB11FIP4, CLEC10A, DAPK2, HES7, DNHD1, RCOR2, CDH23,
DBN1, BRSK1, NR5A2, SLC39A14
